Organism: Danio rerio
Source: Gene Ontology annotations
Aspect: biological process
Evidence codes: IBA biological aspect of ancestor; IEA electronic annotation; ISS sequence or structural similarity

Genes annotated directly (2):
- gsna (gelsolin a): involved in, IBA; IEA
- srgap2 (SLIT-ROBO Rho GTPase activating protein 2): involved in, ISS

Genes annotated directly: involved in, IBA (4):
flii, scin, scinlb, vill

GO term: actin filament severing
The process in which an actin filament is broken down into smaller filaments.
Identifier: GO:0051014
Synonyms: F-actin severing
Parent terms: is a actin filament-based process
